Organism: Xenopus laevis
Source: Alliance of Genome Resources disease annotations
Evidence codes: IEA electronic annotation

Associated genes (2):
- myocd.L (myocardin L homeolog): implicated via orthology, IEA based on MYOCD (Hsa)
- myocd.S (myocardin S homeolog): implicated via orthology, IEA based on MYOCD (Hsa)

Disease: congenital megabladder
A bladder disease characterized by a massively dilated urinary bladder with disruption of the smooth muscle in the wall of the bladder that has material basis in heterozygous mutation in the MYOCD gene on chromosome 17p12.
Identifier: DOID:0112014
Synonyms: MGBL
Parent terms: is a autosomal dominant disease; is a physical disorder; is a bladder disease
